Disease: Esophageal Stenosis
Species: Homo sapiens
Database: Rat Genome Database disease ontology annotations
Description: A stricture of the ESOPHAGUS. Most are acquired but can be congenital.
Identifier: DOID:9000837
Synonyms: Esophageal Stenoses; Esophageal Stricture
Parent terms: is a esophageal disease
Evidence codes: EXP inferred from experiment; IAGP association of genotype and phenotype

Genes annotated directly (5):
- AAAS (aladin WD repeat nucleoporin): IAGP from ClinVar PMID:11159947
- CHD7 (chromodomain helicase DNA binding protein 7): IAGP from ClinVar PMID:25741868
- CPLANE1 (ciliogenesis and planar polarity effector complex subunit 1): IAGP from ClinVar PMID:25741868
- DENND5B (DENN domain containing 5B): IAGP from ClinVar PMID:25741868
- SOD2 (superoxide dismutase 2): EXP from CTD PMID:11121210
